Relations of Homo sapiens CTAGE4 in MSigDB transcription factor motif sets, through Pathway Commons

CTAGE4 has its expression controlled by CDX2; FOXC1; HNF1A; HSF1; MYOD1; POU2F1; RELA.